Organism: Rattus norvegicus
Source: Gene Ontology annotations
Aspect: biological process
Evidence codes: IDA direct assay; IMP mutant phenotype; ISO sequence orthology; NAS non-traceable author statement

Genes annotated directly (7):
- Acvr2a (activin A receptor type 2A): acts upstream of or within, ISO
- Avpr1a (arginine vasopressin receptor 1A): involved in, IMP PMID:18552879
- Dnm3 (dynamin 3): involved in, NAS PMID:17133358
- Oprm1 (opioid receptor, mu 1): involved in, IDA PMID:31310777
- Oxt (oxytocin/neurophysin I prepropeptide): involved in, IDA PMID:18552879
- Oxtr (oxytocin receptor): involved in, IMP PMID:18469843
- Tacr1 (tachykinin receptor 1): involved in, IMP PMID:19170843

GO term: sperm ejaculation
The expulsion of seminal fluid, thick white fluid containing spermatozoa, from the male genital tract.
Identifier: GO:0042713
Parent terms: is a multicellular organismal reproductive process; part of insemination
